Organism: Homo sapiens
Source: Enrichr library Rare Diseases GeneRIF Gene Lists
Set type: genes associated with a disease
Resource: https://www.ncbi.nlm.nih.gov/gene/about-generif

Genes (110):
ABCC8, ACE, ACVR1, AGER, AIRE, ANG, APOE, APP, BACE1, BDNF, BLK, C4A, CAPN3, CCL19, CCL2, CCL21, CCR5, CCR7, CD274, CHRNE, CRP, CXCL10, CXCL8, CXCL9, CYP2D6,
DES, DYSF, EXOSC10, FAM167A, FCGR3A, FOXP3, GNE, GSN, HARS1, HLA-A, HLA-B, HLA-C, HLA-DQA1, HLA-DQB1, HLA-DRB1, HLA-DRB3, HLA-G, HMGB1, HMGCR, HNRNPA1, HNRNPA2B1, HSP90AA1, HSPA5, ICAM1, IFIH1,
IFNA1, IFNB1, IFNG, IL10, IL15, IL17A, IL1A, IL1B, IL2RA, IL4, IL6, LGALS3, LMNA, MAPK1, MAPK14, MAPT, MBL2, MEFV, MIF, MIR146A, MMP2, MMP9, MORC3, MUC1, NCAM1,
NOG, NOTCH4, NT5C1A, PKM, PPARG, PRKAA1, PTPN22, RTN4, S100A4, S100A8, S100A9, SOD1, SPP1, SQSTM1, STAT4, TARDBP, TARS1, TGFB1, TGM2, TLR2, TLR3, TLR4, TLR9, TNF, TNFRSF1A,
TNFSF13, TNFSF13B, TOMM40, TREX1, TRIM33, TYK2, VCAM1, VCP, VEGFA, XRCC5

Set: Infective myositis
